GO term: cytoplasmic dynein complex
Species: Rattus norvegicus
Database: Gene Ontology annotations
Description: Any dynein complex with a homodimeric dynein heavy chain core that catalyzes movement along a microtubule. Cytoplasmic dynein complexes participate in many cytoplasmic transport activities in eukaryotes, such as mRNA localization, intermediate filament transport, nuclear envelope breakdown, apoptosis, transport of centrosomal proteins, mitotic spindle assembly, virus transport, kinetochore functions, and movement of signaling and spindle checkpoint proteins. Some complexes participate in intraflagellar transport. Subunits associated with the dynein heavy chain mediate association between dynein heavy chain and cargoes, and may include light chains and light intermediate chains.
Identifier: GO:0005868
Parent terms: is a dynein complex
Aspect: cellular component
Evidence codes: IBA biological aspect of ancestor; IDA direct assay; IEA electronic annotation; ISO sequence orthology; ISS sequence or structural similarity; TAS traceable author statement

Genes annotated directly (24):
- Dctn1 (dynactin subunit 1): part of, IDA PMID:1828535
- Dctn4 (dynactin subunit 4): part of, IDA PMID:10525537; TAS PMID:10525537
- Dync1h1 (dynein cytoplasmic 1 heavy chain 1): part of, IBA; ISO
- Dync1i1 (dynein cytoplasmic 1 intermediate chain 1): part of, IDA PMID:1387402; IEA; ISS; IBA
- Dync1i2 (dynein cytoplasmic 1 intermediate chain 2): part of, IEA; IBA; ISO
- Dync1li1 (dynein cytoplasmic 1 light intermediate chain 1): part of, IEA; ISS; IBA; ISO
- Dync1li2 (dynein, cytoplasmic 1 light intermediate chain 2): part of, IEA; IBA; ISO
- Dync2h1 (dynein cytoplasmic 2 heavy chain 1): part of, IDA PMID:9450951; IBA; ISO
- Dync2i1 (dynein 2 intermediate chain 1): part of, IEA; ISO
- Dync2i2 (dynein 2 intermediate chain 2): part of, IBA; IEA; ISO
- Dync2li1 (dynein cytoplasmic 2 light intermediate chain 1): part of, IEA; ISS; IBA; ISO
- Dynll1 (dynein light chain LC8-type 1): part of, TAS PMID:12904292; IDA PMID:17965411; IDA PMID:8702622; ISS; 3 more
- Dynll2 (dynein light chain LC8-type 2): part of, IDA PMID:17965411; IDA PMID:8702622; IBA; IEA; 1 more
- Dynlrb1 (dynein light chain roadblock-type 1): part of, IEA; ISS; IBA; ISO
- Dynlrb2 (dynein light chain roadblock-type 2): part of, IEA; IBA; ISO
- Dynlt1 (dynein light chain Tctex-type 1): part of, ISS; IBA; ISO
- Dynlt2 (dynein light chain Tctex-type 2): part of, ISO
- Dynlt2b (dynein light chain Tctex-type 2B): part of, IBA; ISO
- Dynlt3 (dynein light chain Tctex-type 3): part of, IDA PMID:17289665; IBA; IEA; ISO
- Dynlt4 (dynein light chain Tctex-type 4): part of, IBA
- Dynlt5 (dynein light chain Tctex-type family member 5): part of, IBA
- Nudcd3 (NudC domain containing 3): part of, IEA; ISO
- Snx4 (sorting nexin 4): part of, IEA; ISO
- Tpr (translocated promoter region, nuclear basket protein): part of, ISS; ISO
